KID syndrome
Homo sapiens, Enrichr library Rare Diseases AutoRIF Gene Lists

Set type: genes associated with a disease
Resource: https://amp.pharm.mssm.edu/geneshot/

Genes (23):
ABO, ABR, AMT, BCR, CA2, CAST, CCL5, CHIA, FES, GJA1, GJB2, GJB6, IL15, IL1A, IL23R, ITCH, LAT, MKI67, PCNA, TLR2, TLR4, TLR5, TRPV3
